# ZFP1 (ZFP1 zinc finger protein)

Organism: Homo sapiens
Source: ChEA3 tissue library, lymphatic
Content: genes co-expressed with the factor in samples of this tissue

Co-expressed genes (300):
FIP1L1, G2E3, USP39, CCDC138, BIVM-ERCC5, RFC1, SUPT20H, ZNF143, SLC4A1AP, ZNF35, FUBP1, CKAP2, ZNF530, HCFC2, VRK1, DLGAP5, ZNF45, NAE1, KIF2A, NUP107, TRAV8-2, ABCB7, SENP1, MRPS22, PTDSS1,
THYN1, CIP2A, GTF3C3, TTK, DHX40, NHEJ1, INTS8, TGS1, TSLIG2, SPA17, ZBTB11, RIOK2, HELQ, TDRD3, N4BP2, RP11-762I7.5, TOR1AIP1, TMCO6, ZNF654, TCFL5, ZSCAN20, KNL1, THRAP3, CIB2, DRC10,
NRBP1, HACE1, LIN9, RBBP8, SMARCA5, RTTN, SMARCAD1, KIF20B, BLM, SMG8, NCAPH, USP47, LRRN3, TRAPPC13, MIER1, PSMD6, STAG1, MIER3, TRAV16, LXN, DYM, P4HA1, MRPL39, ZFP37, DCP1B,
NUP88, RP11-578F21.6, FANCM, RNASEH2B, AC002985.3, RHOA, ZNF34, HAUS6, CDKN3, NKAPD1, ZGRF1, ATP5MF-PTCD1, USP37, RSPRY1, LIN54, UBR1, CAPRIN1, CENPE, MATR3, LRRC23, DNAJA2, LIX1L, NUDT6, ZNF18, HBS1L,
CEP44, SIRAL1, KLHDC1, CDK6, WASHC3, CEP70, DDX47, MACO1, CHD4, INMT-MINDY4, IPMK, AMPD1, ZFP30, KIF20A, FBXO5, PSMC3IP, RP11-730G20.2, ARPC4-TTLL3, RP11-497J7.2, TP53, ORC2, PKIA, FBXO38, NUSAP1, PFN4,
AP3B1, PSME1, TOE1, RP11-146E13.5, PDS5B, TH, MTRR, SKA3, MTA3, PHF20L1, EPO, RP5-874C20.8, CTNNAL1, FBXO8, H4C3, TRAIP, FAM114A2, S100A6, DEFB124, ASPM, IPO5, MYL2, AP4E1, PSME3, ZNF833P,
CPAP, RASGEF1C, IRX6, CDK8, LEMD3, E2F6, SAAL1, EIF2B3, LBR, OPTN, LGALS12, FRMPD4, EBF3, FGF16, IGHV5-51, ARHGDIB, RP11-296A16.1, NFRKB, PABPN1L, ETFDH, NOAZFP, SPMIP6, BUB1, TRIM24, COPS2,
HYAL3, NUP93, NSMCE2, CDC45, THOC5, ZFP69, INTS9, RPS16, TDP1, MCF2, INTS14, UBE2F, DDX23, SLN, SASS6, CTCF, KIF15, ZNF555, SYN1, CKAP2L, DNA2, TFAM, RANBP9, HAUS8, FUBP3,
TMEM59, PGBD4P1, IGLV8-61, STRN3, ATG4A, PLK4, RAD51, PRELID2, BCCIP, NEIL3, RLF, ATP7A, CAMK4, PGC, KCNK2, PMF1-BGLAP, CCNC, OXNAD1, UBA6, STAG2, POLB, CSDE1, XPNPEP2, HFM1, ZNF227,
SLC9B2, TRAF3IP2, CEP63, ASIP, ZNF234, TTLL5, MKX, TCF12, PAPOLG, ANKRD17, METTL9, ZEB1, NSMAF, ARHGAP11A, SORCS1, DALRD3, CUTC, TRMT11, STIL, CDCA2, POLD3, AQP11, NDC1, LA16C-60H5.7, ECT2,
PPP1R3F, AC007192.4, XRCC5, ZNF622, FAIM2, PCYT1B, TMEM255A, COMMD3-BMI1, NCAPH2, RP11-424C20.2, APOBEC3H, CEP128, ARHGAP19, VPS50, TIMM10B, ZRANB3, UBXN4, TRBV10-3, HYLS1, POLR2M, CCNA2, CHM, ALKBH3, PLCL1, POLE2,
TRNAU1AP, OIP5, IKZF2, MSH3, MYBPC2, TRIM63, RNF167, VBP1, PRIMPOL, UNC45B, RNF25, EIF2D, TRBV4-3, LY75-CD302, RBM41, MED23, KIF2C, FNTB, GSTP1, TFPT, ZNF569, EXOC2, ARID2, AFG2A, GLYATL2
